Organism: Rattus norvegicus
Source: Gene Ontology annotations
Aspect: biological process
Evidence codes: IDA direct assay; IMP mutant phenotype

Genes annotated directly (5):
- Ptger2 (prostaglandin E receptor 2): involved in, IDA PMID:25047516
- Ptgs2 (prostaglandin-endoperoxide synthase 2): involved in, IMP PMID:25047516
- Kmo (kynurenine 3-monooxygenase): involved in, IMP PMID:15829251
- Stxbp1 (syntaxin binding protein 1): involved in, IMP PMID:16951547
- Snap25 (synaptosome associated protein 25): involved in, IDA PMID:15992386

Further genes annotated to more specific terms (2):
- Dtnbp1 (dystrobrevin binding protein 1)
- Rab3gap1 (RAB3 GTPase activating protein catalytic subunit 1)

GO term: positive regulation of glutamate secretion, neurotransmission
Any process that activates or increases the frequency, rate or extent of glutamate secretion, where glutamate acts as a neurotransmitter.
Identifier: GO:1903296
Synonyms: up regulation of glutamate secretion, neurotransmission; up-regulation of glutamate secretion, neurotransmission; upregulation of glutamate secretion, neurotransmission
Parent terms: is a positive regulation of neurotransmitter secretion; is a positive regulation of glutamate secretion; is a positive regulation of synaptic transmission, glutamatergic; is a regulation of glutamate secretion, neurotransmission
Regulates: positively regulates glutamate secretion, neurotransmission
Child terms with annotated genes: positive regulation of glutamate neurotransmitter secretion in response to membrane depolarization (2)
